microRNA set: RP1-169K13.3
Species: Homo sapiens
Database: miEAA, NPInter mature

microRNAs (2):
- hsa-miR-365b-3p
- hsa-miR-365a-3p
